# Myristicin

Organism: Homo sapiens
Source: DSigDB
Evidence: PubChem bioassay activity

Targets (1):
- CYP3A4 (cytochrome P450 family 3 subfamily A member 4): Potency 10.0 uM
